Organism: Homo sapiens
Source: Enrichr library Rummagene signatures
Set type: gene sets mined from supplementary tables of open-access papers
Resource: https://rummagene.com/

Labelled down (160):
AAK1, ABCA2, ABCA8, ACSM3, ADIPOR2, AMD1, APLP1, APOD, ARHGEF10, ASPA, ATM, BBX, BCAT1, BIN1, BRD2, CACNG3, CADM4, CAP2, CAPN3, CDC42EP1, CDH19, CDK18, CDK8, CDKN1C, CLDND1,
CNOT9, CNP, CNTN2, COL16A1, COL4A5, COPA, CRYAB, CRYBG3, CYP19A1, DDX11, DDX11L8, DDX12P, DFFA, DICER1, DPH2, DYNC1LI2, EFS, ENPP2, EP300, EPHA5, ERBB3, EVI2A, FADS1, FAM53B, FGFR2,
FOLH1, FOLH1B, FRMD4B, GABRB2, GLA, GOLGA2, GPR37, GPRC5B, HSPA2, HTR4, JAM3, KIF13B, KIF1B, KIF2A, KLK6, KLRC1, KLRC4, LAMP2, LDB3, LIPA, LIPE, LITAF, LMO4, LPAR1, LRP8,
MAG, MAL, MAN2A1, MAPK8, MAPT, MCM7, MDC1, MOBP, MOG, MTMR2, MX1, MX2, MYO1E, MYO9B, MYRF, NAPA, NFASC, NKX2-2, NPC1, NTRK2, NUP88, OLIG2, P2RX7, PALM2AKAP2, PCBP2,
PCSK2, PDE6B, PDE8A, PDK2, PIK3R1, PLAGL2, PLLP, PLP1, PLPBP, PMP22, PPFIBP2, PPP2R3A, PRKCQ, PRPF19, PSEN1, PSMD11, PTK2B, PTP4A2, RALA, RASGRF1, RDX, RNASE1, RNF19B, SCAMP5, SCARB2,
SEMA3C, SF1, SLC31A2, SLC4A2, SLF2, SNRPE, SNX19, SORBS2, SOX10, SPOCK1, SPOCK3, SRPK3, SRSF10, SS18, ST18, STIP1, SYNGR2, SYNJ2, TAF11, TF, TIAM1, TMBIM6, TMC6, TMEM63A, TMEM87A,
TRIO, TSPYL1, TSPYL6, UBE2A, UGT8, UNC13A, VAMP3, WWP1, ZFP36L2, ZKSCAN1

Gene list: PMC7892573-41467 2021 21365 MOESM16 ESM.xlsx-FigS16e-Genes In The ASTON MAJOR DEPRESSIVE DISORDER DN Gene Set
Study: PMC7892573
